Organism: Macaca mulatta
Source: Gene Ontology annotations
Aspect: biological process
Evidence codes: IEA electronic annotation

Genes annotated directly (1):
- TREM2 (triggering receptor expressed on myeloid cells 2): involved in, IEA

GO term: excitatory synapse pruning
The disaggregation of an excitatory synapse into its constituent components.
Identifier: GO:1905805
Parent terms: is a synapse pruning
